OSC-20
Homo sapiens, Harmonizome dataset COSMIC Cell Line Gene CNV Profiles

cell line derived from -666 (Catalogue of Somatic Mutations In Cancer)

Set type: cell line
Association: gene-cell line associations by copy number variation of gene across cell lines
Measurement: copy number variation by microarray

High copy number (670):
TFIP11, MIAT, TPST2, CRYBA4, CRYBB1, MIR548J, TMEM121B, SRRD, HDHD5, HPS4, HDHD5-AS1, ADA2, CECR3, IL17RA, USP18, TUBA8, GGT3P, PEX26, SNRPD3, MICAL3, FLJ41941, CPVL, LOC100506497, SLC25A1, BCL2L13,
DGCR11, GSC2, TRIL, ISL1, CECR2, GSDME, PALS2, BID, SLC25A18, ESS2, NPY, OSBPL3, TSSK2, MIR3198-1, ATP6V1E1, LOC642366, NME8, CYCS, AIMP2, OCM, SPMIP4, EPDR1, ZDHHC4, INTS15, RSPH10B,
RSPH10B2, MIR550A3, ZNF853, EIF2AK1, ANKRD61, CLDN5, PARP8, PRR15, ZNF815P, MIR148A, PMS2CL, ZNF12, SFRP4, CHN2, MRPL40, CCZ1, DPY19L2P3, CCZ1B, USP42, RNU6-16P, CDC45, UFD1, RAC1, HIRA, CREB5,
C22orf39, KDELR2, FAM220A, PMS2, STEAP1B, GRID2IP, NPVF, GPR141, STARD3NL, DAGLB, LOC100506178, CYTH3, NFE2L3, YKT6, NPC1L1, STK17A, ADCYAP1R1, NUDCD3, MRPS24, CFAP144P1, MYL7, HOXA-AS3, STK31, MALSU1, RASA4CP,
SP4, MIR1200, RAMP3, VPS41, MYO1G, SPDYE1, DBNL, GGCT, HYCC1, EVX1, IGF2BP3, C7orf25, URGCP-MRPS24, PGAM2, JAZF1-AS1, ELMO1, HOXA10-HOXA9, TOMM7, PSMA2, GPNMB, BLVRA, FASTKD4, URGCP, LOC100506895, AQP1,
SNHG15, DDX56, MATCAP2, OGDH, RPS2P32, NEUROD6, HERPUD2, SEPTIN7, NACAD, CCM2, LOC401320, UBE2D4, POLM, TRA2A, FAM221A, COA1, HECW1, RAPGEF5, FKBP14, HNRNPA2B1, KLHL7, GHRHR, CRHR2, AOAH, LINC00957,
ANLN, EEPD1, MINDY4, CBX3, HOXA9, GCK, HOXA2, CCDC126, AEBP1, INMT, SNORA5B, SNORA5C, MIR3943, WIPF3, HOTAIRM1, MRPL32, HOXA11-AS, GLI3, PLEKHA8, POLD2, SNORD93, NUP42, MIR196B, MIR4649, HOTTIP,
GARS1, SCRN1, HOXA7, AMPH, HOXA11, AOAH-IT1, HOXA13, LOC541472, HOXA6, HOXA5, CAMK2B, HOXA4, POLR2J4, HOXA1, IL6, CLK2P1, HOXA3, HOXA10, INMT-MINDY4, TMED4, ZNRF2, SKAP2, DPY19L1, KIAA0087, ZMIZ2,
PPIA, BMPER, MIR550A1, RNF216-IT1, NOD1, ACTB, FSCN1, SNX10, DKFZP586I1420, HIBADH, IGFBP3, LOC441204, NPSR1, TBX20, MIR589, POU6F2-AS1, FBXL18, LINC02860, IGFBP1, DPY19L2P1, NPSR1-AS1, DNAH11, CDCA7L, PURB, MIR550B1,
LOC401324, RNF216, H2AZ2, LOC100131257, RP9P, LSM5, ITGB8, RALA, LOC646999, SEPTIN7P2, SP8, YPEL1, CDK13, ITPRID1, TAX1BP1, MPLKIP, YAE1, YDJC, JAZF1, POU6F2, CCDC116, PPP1R17, ADCY1, RPL23P8, LOC100130673,
ABCB5, LINC00895, INHBA-AS1, INHBA, UBE2L3, ZNRF2P1, DPY19L1P2, MIR550B2, MIR3146, TBX1, MACC1-AS1, PPIL2, RTL10, MACC1, KBTBD2, MIR550A2, MIR301B, POLR1F, GNB1L, SEPT5-GP1BB, MIR130B, PDE1C, SDF2L1, TMEM196, RTN4R,
TWIST1, ARVCF, FERD3L, C1GALT1, LINC00896, COMT, MIR4761, TANGO2, MIR185, LOC284865, TXNRD2, MIR1286, LOC388849, TRMT2A, PI4KAP1, RIMBP3, ZDHHC8, RANBP1, PI4KAP2, TMEM191B, USP41P, DGCR6L, TMEM191C, MIR3618, DGCR8,
MIR1306, PRPS1L1, RIMBP3C, POM121L8P, RPA3, HIC2, MIOS, HDAC9, SNX13, GLCCI1, POM121L7P, COL28A1, GGT2P, B3GNT5, ZNF74, AHR, COXFA4, LAMP3, BCRP2, ICA1, MED15, MCF2L2, KLHL22, SCARF2, MCCC1,
NXPH1, PHF14, SERPIND1, ATP11B, P2RX6P, DCUN1D1, POM121L4P, PI4KA, SNAP29, TMEM191A, SLC7A4, ETV1, USP13, AIFM3, ACTL6A, CRPPA, THAP7, NDUFB5, P2RX6, SCIN, LRRC74BNL, CRKL, TSPAN13, AGR3, LZTR1,
AGR2, ARL4A, THAP7-AS1, MRPL47, AGMO, ANKMY2, VWDE, GNB4, KCNMB3, MEOX2, LRRC72, MFN1, SOSTDC1, PEX5L, ZNF639, TMEM106B, CCDC39, DNAJC19, FXR1, TTC14, LINC00578, SNORD56, FLJ46066, THSD7A, ZMAT3,
PER3P1, PIK3CA, DGKB, KCNMB2, NSUN2, SRD5A1, IRX2, IRX2-DT, UBE2QL1, LINC02145, MED10, MIR4454, CFAP90, ADAMTS16, IRX1, ATPSCKMT, CCT5, FASTKD3, MTRR, DAP, ROPN1L, CMBL, ROPN1L-AS1, MARCHF6, ANKRD33B,
DROSHA, MIR4636, BASP1-AS1, C5orf22, TARS1, LOC729506, MIR4458, RETREG1, BASP1, TTC33, RPL37, SNORD72, NPR3, SEMA5A, LOC340113, CARD6, LOC100506548, MARCHF11, TAS2R1, SUB1, SNORD123, ZNF622, PRKAA1, RXFP3, SLC45A2,
LOC401177, C1QTNF3, C7, PLCXD3, AMACR, PTGER4, MYO10, MROH2B, WDR70, EGFLAM-AS4, GDNF-AS1, LOC100130744, NUP155, MIR3650, EGFLAM, DAB2, SLC1A3, CPLANE1, FYB1, MIR4637, LIFR, EGFLAM-AS2, RICTOR, OTULINL, GDNF,
SPEF2, C6, ANKH, IL7R, DNAH5, C9, TRIO, CCL28, ANXA2R, RIMOC1, LOC153684, NIPBL, LOC100132356, LOC646719, OXCT1, GHR, CAPSL, FBXO4, LOC100506639, ZBTB35, HMGCS1, OSMR, LOC648987, UGT3A2, CCDC152,
UGT3A1, MIR580, MRPS30, LMBRD2, SELENOP, SKP2, FBXL7, C5orf34, TMEM267, RANBP3L, PAIP1, BRIX1, HCN1, AGXT2, RAD1, DNAJC21, PRLR, FGF10, TTC23L, RAI14, NNT, LOC340107, LOC391322, GSTT1, GSTTP2,
PRODH, GRK3, ASPHD2, TARP, HSFY1P1, SEZ6L, GAB4, IGKV1-12, CRYBB2P1, DGCR6, MYO18B, GUCD1, CECR7, MIR648, TRGC2, ANKRD62P1-PARP4P3, TPTEP1, CCT8L2, XKR3, LRP5L, ADORA2A, DGCR5, SPECC1L, ADORA2A-AS1, IGLL3P,
UPB1, POM121L10P, BCRP3, POM121L9P, GGT1, CRYBB2, DGCR2, CLTCL1, CRYBB3, GSTT4, GGTLC2, POM121L1P, MIR650, VPREB1, SMARCB1, C22orf15, VPREB3, MMP11, CHCHD10, RGL4, ZNF70, GUSBP11, ZDHHC8BP, DERL3, MIF,
IGLL1, SUSD2, CES5AP1, TRGV3, DDTL, SLC2A11, DDT, LOC388882, CABIN1, GGT5, GSTT2, LOC646762, LOC100128531, KIAA1671, EMB, PIWIL3, TOP1P2, SGSM1, LHFPL7, LOC648691, PRAME, ZNF280B, ZNF280A, NSUN3, PROS1,
ARL13B, STX19, DHFR2, KLHL7-DT, IGLL5, GNAZ, RSPH14, PPM1F, FBXW4P1, TOP3B, RAB36, TNRC18, WIPI2, ZNF890P, RBAK, RBAKDN, SLC29A4, MAPK1, RADIL, FOXK1, RBAK-RBAKDN, PAPOLB, LINC00265, AP5Z1, MMD2,
MIR4656, RNF216P1, RP9, LINC00525, FKBP9, NT5C3A, BBS9, LINC02902, DPY19L1P1, PKD1L1-AS1, AVL9, SNORD65, SDK1, HUS1, TNS3, UPP1, C7orf57, SUN3, PKD1L1, ARHGAP42, SNORA9, TRPC6, MIR3920, ABCA13, LOC101054525,
PGR, DYNC2H1, MMP13, WTAPP1, MMP27, MMP8, MMP12, MMP10, ANGPTL5, DCUN1D5, MMP1, MMP3, CEP126, BCR, YAP1, BIRC2, BIRC3, MMP7, TMEM123, MMP20, CFAP300, BZW2, SOX2, SOX2-OT, MIR4278,
TENT4A, LOC442132, ADCY2, MIR4279, ZFR, MTMR12, ADAMTS12, LOC285692, GOLPH3, PDZD2, CTNND2, LSP1P3, CDH6, PRDM9, CDH10, PMCHL1, CDH9, CDH18, GUSBP1, CDH12

Low copy number (2):
- FAT1 (FAT atypical cadherin 1)
- CYP2A6 (cytochrome P450 family 2 subfamily A member 6)
